Set: Increased Susceptibility To Noise-Induced Hearing Loss MP:0004597
Species: Mus musculus
Database: Enrichr library MGI Mammalian Phenotype Level 4 2024
Set type: genes associated with a phenotype
Resource: http://www.informatics.jax.org/

Genes (14):
- Gjc3 (gap junction protein, gamma 3)
- Smpx (small muscle protein, X-linked)
- Sod1 (superoxide dismutase 1, soluble)
- Cdh23 (cadherin related 23 (otocadherin))
- Oprl1 (opioid receptor-like 1)
- Trpv4 (transient receptor potential cation channel, subfamily V, member 4)
- Gpx1 (glutathione peroxidase 1)
- Usp53 (ubiquitin specific peptidase 53)
- Slc1a3 (solute carrier family 1 (glial high affinity glutamate transporter), member 3)
- Nfkb1 (nuclear factor of kappa light polypeptide gene enhancer in B cells 1, p105)
- Kcnma1 (potassium large conductance calcium-activated channel, subfamily M, alpha member 1)
- Grid1 (glutamate receptor, ionotropic, delta 1)
- Atp2b2 (ATPase, Ca++ transporting, plasma membrane 2)
- Dmd (dystrophin, muscular dystrophy)
